Pathway: Galactosemia III
Species: Homo sapiens
Database: SMPDB, Enrichment Map gene sets
Identifier: SMP0000496

Genes (8):
GALK1 GALT UGP2 GCK UGDH UXS1 PGM1 GALE
